GO term: prevention of polyspermy
Species: Sus scrofa
Database: Gene Ontology annotations
Description: The negative regulation of fertilization process that takes place as part of egg activation, ensuring that only a single sperm fertilizes the egg.
Identifier: GO:0060468
Synonyms: negative regulation of fertilization involved in egg activation; polyspermy block
Parent terms: is a negative regulation of fertilization; part of egg activation
Child terms with annotated genes: cortical granule exocytosis (1)
Aspect: biological process
Evidence codes: IBA biological aspect of ancestor; IEA electronic annotation; ISS sequence or structural similarity

Genes annotated directly (4):
- ASTL (astacin like metalloendopeptidase): involved in, IBA
- ZP4 (zona pellucida glycoprotein 4): involved in, IBA
- PLAT (plasminogen activator, tissue type): involved in, ISS
- ZP2 (zona pellucida glycoprotein 2): involved in, IBA; IEA; ISS PMID:22472438

Further genes annotated to more specific terms (1):
MYH9
